Iliac horns
Homo sapiens, Human Phenotype Ontology gene annotations

Horn-like malformations of the iliac crests with symmetrical bilateral central posterior iliac processes. A characteristic finding in the Nail-Patella syndrome. Iliac horns are visible on X-ray and may be palpable, but are asymptomatic.

Identifier: HP:0009780
Parent terms: is a Irregular iliac crest

Genes with this phenotype in their diseases (1):
- LMX1B (LIM homeobox transcription factor 1 beta): Nail-patella syndrome (ORPHA:2614, frequent); nail-patella syndrome (OMIM:161200, 34/50)
